Relations of Homo sapiens NLRC3 in curated interaction databases, through Pathway Commons

NLRC3 interacts with ACTC1 (IntAct/BioGRID) [PMID 30021884]; BCAR1 (BioGRID) [PMID 33001583]; ELF3 (IntAct) [PMID 17353931]; ELOB (BioGRID) [PMID 31253590]; PYCARD (IntAct) [PMID 25277106]; TRAF6 (BioGRID) [PMID 22863753].